# GMP kinase activity

Organism: Pseudomonas aeruginosa PAO1
Source: Gene Ontology annotations
Aspect: molecular function
Evidence codes: IBA biological aspect of ancestor; IEA electronic annotation

Catalysis of the reaction: ATP + GMP = ADP + GDP.

Genes annotated directly (1):
- gmk (guanylate kinase): enables, IEA; IBA

Identifier: GO:0004385
Parent terms: is a nucleoside monophosphate kinase activity
